# cholesterol 26-hydroxylase activity

Organism: Gallus gallus
Source: Gene Ontology annotations
Aspect: molecular function
Evidence codes: IEA electronic annotation

Catalysis of the reaction: cholesterol + H+ NADPH + O2 = 26-hydroxycholesterol + H2O + NADP+.

Genes annotated directly (1):
- CYP27A1 (cytochrome P450 family 27 subfamily A member 1): enables, IEA

Identifier: GO:0031073
Parent terms: is a steroid hydroxylase activity; is a oxidoreductase activity, acting on paired donors, with incorporation or reduction of molecular oxygen, another compound as one donor, and incorporation of one atom of oxygen
